Organism: Saccharomyces cerevisiae S288C
Source: Saccharomyces Genome Database phenotype annotations

Genes whose perturbation gives this phenotype (7):
- BEM4 (Bem4p): null, homozygous diploid, Similar results were seen with PS-519 (8 uM) PMID:11830665
- FYV7 (Fyv7p): null, homozygous diploid, Similar results were seen with PS-519 (8 uM) PMID:11830665
- RIC1 (Ric1p): null, homozygous diploid, Similar results were seen with PS-519 (8 uM) PMID:11830665
- TUB3 (alpha-tubulin TUB3): null, homozygous diploid, Similar results were seen with PS-519 (8 uM) PMID:11830665
- VPS61 (Dubious open reading frame; unlikely to encode a functional protein, based on available experimental and comparative sequence data; not conserved in closely related Saccharomyces species; 4% of ORF overlaps the verified gene RGP1; deletion causes a vacuolar protein sorting defect): null, homozygous diploid, Similar results were seen with PS-519 (8 uM) PMID:11830665
- YME1 (i-AAA protease YME1): null, homozygous diploid, Similar results were seen with PS-519 (8 uM) PMID:11830665
- YPT6 (Rab family GTPase YPT6): null, homozygous diploid, Similar results were seen with PS-519 (8 uM) PMID:11830665

Phenotype: resistance to chemicals: increased (bortezomib)
Parent terms: is a resistance to chemicals: increased
